S100A10 (Homo sapiens): relations recorded in curated interaction databases

S100A10 interacts with ABCE1 (BioGRID) [PMID 25659154]; AHNAK (IntAct/BioGRID) [PMID 23415230, 30021884, 35831314]; ANG (IntAct) [PMID 24457100]; ANLN (BioGRID) [PMID 31586073]; ANTXR1 (BioGRID) [PMID 34285210]; ANXA2 (IntAct/BioGRID/HPRD) [PMID 8898866, 9886297, 12660155, 14599294, 18065419, 18434302 and 9 more]; ANXA7 (HPRD) [PMID 1533123]; ATF2 (IntAct/BioGRID) [PMID 22304920]; ATP6V1E1 (BioGRID) [PMID 22939629]; BAD (BioGRID/HPRD) [PMID 9369453]; BAP1 (BioGRID) [PMID 35446349]; BMI1 (IntAct) [PMID 34316702]; CBR3 (IntAct) [PMID 35914814]; CCDC171 (IntAct/BioGRID) [PMID 30021884]; CCNF (BioGRID) [PMID 36114006]; CCR10 (IntAct) [PMID 26941067]; CD55 (BioGRID) [PMID 22939629]; CD81 (IntAct) [PMID 26212323]; CDC25C (BioGRID) [PMID 28675297]; CDK16 (BioGRID) [PMID 9197417]; CDK9 (BioGRID) [PMID 26209609]; CEP192 (BioGRID) [PMID 35271311]; CFTR (IntAct) [PMID 29924966]; CHMP4B (BioGRID) [PMID 31586073]; CHMP4C (BioGRID) [PMID 31586073].
S100A10 interacts with CIT (BioGRID) [PMID 31586073]; COPS6 (IntAct/BioGRID/HPRD) [PMID 16169070]; CTSB (BioGRID/HPRD) [PMID 10777578]; DLC1 (BioGRID) [PMID 21372205]; DNAAF10 (BioGRID) [PMID 22939629]; DSCAM (IntAct) [PMID 35914814]; DUSP19 (BioGRID) [PMID 28675297]; DYNLT1 (BioGRID) [PMID 28718761]; DYRK1A (BioGRID) [PMID 30979931]; ECT2 (BioGRID) [PMID 31586073]; EFTUD2 (BioGRID) [PMID 28515276]; EGFR (BioGRID) [PMID 28065597]; ELAVL1 (BioGRID) [PMID 22939629]; ELMOD1 (IntAct/BioGRID) [PMID 30021884]; ERBB3 (IntAct/BioGRID) [PMID 24189400, 31980649]; ERBB4 (IntAct) [PMID 31980649]; ESR1 (IntAct/BioGRID) [PMID 31527615]; FAF2 (BioGRID) [PMID 22939629]; FBL (BioGRID) [PMID 35271311]; FLNA (IntAct/BioGRID) [PMID 26496610]; FLOT1 (BioGRID) [PMID 22939629]; FSHR (BioGRID/HPRD) [PMID 15196694]; GBP3 (IntAct/BioGRID) [PMID 30021884]; GDNF (BioGRID) [PMID 26186194]; GOLGA4 (IntAct/BioGRID) [PMID 30021884].
S100A10 interacts with HDAC4 (BioGRID) [PMID 27684187]; HDAC6 (BioGRID) [PMID 35676659]; HDLBP (BioGRID) [PMID 22939629, 36244648]; HLTF (IntAct/BioGRID) [PMID 23415230, 35831314]; HMGN3 (IntAct/BioGRID) [PMID 30021884]; HSPA8 (BioGRID) [PMID 32687490]; KCNK3 (BioGRID/HPRD) [PMID 12198146]; KIF14 (BioGRID) [PMID 31586073]; KIF20A (BioGRID) [PMID 31586073]; LUC7L3 (IntAct/BioGRID) [PMID 30021884]; MAEA (IntAct/BioGRID) [PMID 30021884]; MAPT (IntAct) [PMID 31413325]; MLKL (IntAct/BioGRID) [PMID 32296183]; MMGT1 (BioGRID) [PMID 27342126]; MOB3C (BioGRID) [PMID 37536630]; MYC (BioGRID) [PMID 35013218]; NANOS2 (IntAct/BioGRID) [PMID 32296183]; NARS1 (IntAct/BioGRID) [PMID 30021884]; NBR1 (BioGRID) [PMID 33545068]; NEB (IntAct/BioGRID) [PMID 30021884]; NPM1 (BioGRID) [PMID 23402259]; NUDCD1 (IntAct) [PMID 29021621]; OR14I1 (IntAct/BioGRID) [PMID 30021884]; OR4N2 (IntAct/BioGRID) [PMID 30021884]; PDYN (BioGRID) [PMID 26186194].
S100A10 interacts with PHF5A (BioGRID) [PMID 22939629]; PIK3R6 (IntAct/BioGRID) [PMID 30021884]; PLA2G4A (BioGRID) [PMID 12163506, 14599294, 18065419]; PLA2G4C (BioGRID) [PMID 9202034]; PLAUR (IntAct) [PMID 24457100]; PLD1 (IntAct/BioGRID) [PMID 30021884]; PLG (BioGRID/HPRD) [PMID 11939791]; PPFIA3 (IntAct/BioGRID) [PMID 30021884]; PPIF (BioGRID) [PMID 26344197]; PRC1 (BioGRID) [PMID 31586073]; RAF1 (BioGRID) [PMID 36244648]; RARA (BioGRID) [PMID 23402259]; RPL10A (BioGRID) [PMID 22939629]; RPL10L (BioGRID) [PMID 22939629]; RPL12 (BioGRID) [PMID 22939629]; RYBP (IntAct) [PMID 34316702]; S100A3 (IntAct/BioGRID) [PMID 32296183]; S100Z (IntAct/BioGRID) [PMID 32296183]; SETDB1 (IntAct/BioGRID/HPRD) [PMID 16169070]; SIN3A (BioGRID) [PMID 22939629]; SLC25A46 (IntAct/BioGRID) [PMID 30021884]; SLC8A1 (IntAct) [PMID 31837246]; SLFN14 (IntAct/BioGRID) [PMID 30021884]; SRGAP3 (IntAct/BioGRID) [PMID 30021884]; SRP9 (BioGRID) [PMID 22939629].
S100A10 interacts with SRPRB (BioGRID) [PMID 22939629]; SUMO2 (BioGRID) [PMID 32786267]; SUPT6H (BioGRID) [PMID 23415230]; SWI5 (IntAct/BioGRID) [PMID 30021884]; TAB1 (BioGRID) [PMID 33961781]; TMEM65 (BioGRID) [PMID 22939629]; TNF (BioGRID) [PMID 27545878]; TNFRSF10A (IntAct/BioGRID) [PMID 28514442]; TP53 (IntAct) [PMID 31837246]; TRIM37 (BioGRID) [PMID 33194618]; TRIM67 (BioGRID) [PMID 36215168]; TRPM4 (IntAct) [PMID 31837246]; TRPV5 (BioGRID/HPRD) [PMID 12660155]; TRPV6 (BioGRID/HPRD) [PMID 12660155]; TTLL13 (IntAct/BioGRID) [PMID 30021884]; UBAP2 (BioGRID) [PMID 22939629]; UQCRB (IntAct/BioGRID) [PMID 26186194, 28514442, 33961781]; USP2 (IntAct/BioGRID) [PMID 32296183]; VIRMA (BioGRID) [PMID 29507755]; WASF2 (BIND) [PMID 9886297]; ZCCHC9 (BioGRID) [PMID 33961781]; ZFR (BioGRID) [PMID 22939629]; ZGPAT (IntAct/BioGRID) [PMID 32296183]; ZMPSTE24 (BioGRID) [PMID 22939629]; ZNF428 (BioGRID) [PMID 33961781].
S100A10 interacts with ZRANB1 (BioGRID) [PMID 35944360].
S100A10 is affected by calcium(2+) (IntAct) [PMID 3126079, 9223619, 9836589, 9886297, 11917092, 14681455 and 4 more].
S100A10 is in a complex with AHNAK (IntAct) [PMID 3126079, 9886297, 11917092, 14681455, 22940583, 23275167 and 1 more]; ANXA2 (IntAct) [PMID 3126079, 9223619, 9836589, 9886297, 11917092, 14681455 and 4 more]; HLTF (IntAct) [PMID 3126079, 9886297, 11917092, 14681455].